STL polyomavirus middle T antigen
Homo sapiens, Enrichr library Virus-Host PPI P-HIPSTer 2020

Set type: human proteins that interact, or are predicted to interact, with a virus or viral protein
Resource: http://phipster.org/

Genes (68):
HSPA5 PDIA6 DNAJC1 RAD23B HSPA14 TRIM28 HSPA8 DNAJB5 CDK2 SPTBN4 H2AC20 GLRA1 CUL1 BRD4 KALRN YWHAB STAT1 DNAJC15 NPM1 DNAJA1 DNAJC19 SPTAN1 YWHAG DNAJC8 SUMO2
DNAJC13 BRD9 DNAJA4 DNAJC14 DNAJA2 DNAJA3 FN1 GRB2 DNAJB14 COPB1 MACF1 PAM16 CHERP AHCY TLN1 HYOU1 H4C1 ATM YWHAZ HSPA4 DNAJB12 APP YWHAE SPTA1 GSK3B
PPP2R1A SEC63 TEX14 DNAJC18 EP300 H2AX DNAJC22 BRD8 UBC BAG3 SHROOM1 PPP2R1B MAX DNAJB8 SNX6 DST ESR1 DNAJC21
